positive regulation of mitochondrial DNA replication
Homo sapiens, Gene Ontology annotations

Any process that increases the rate, frequency or extent of the process in which new strands of DNA are synthesized in the mitochondrion.

Identifier: GO:0090297
Parent terms: is a regulation of mitochondrial DNA replication; is a positive regulation of mitochondrial DNA metabolic process; is a positive regulation of DNA-templated DNA replication
Regulates: positively regulates mitochondrial DNA replication
Aspect: biological process
Evidence codes: IBA biological aspect of ancestor; IDA direct assay; IMP mutant phenotype

Genes annotated directly (2):
- SSBP1 (single stranded DNA binding protein 1): involved in, IDA PMID:31550240; IBA
- ENDOG (endonuclease G): involved in, IMP PMID:29719607
